Organism: Homo sapiens
Source: Harmonizome dataset GeneRIF Biological Term Annotations
Set type: biological term
Association: gene-biological term associations from literature-supported statements describing functions of genes
Measurement: association by literature curation

Genes (13):
CNOT8 DCP1A DCP2 DCPS DDX6 EDC3 NUDT16 PATL1 PNRC2 RBM8A VCX3A XRN1 ZFP36

Set: decapping
